Organism: Bos taurus
Source: Gene Ontology annotations
Aspect: biological process
Evidence codes: ISS sequence or structural similarity

Genes annotated directly (1):
- VKORC1 (vitamin K epoxide reductase complex subunit 1): involved in, ISS

GO term: peptidyl-glutamic acid carboxylation
The gamma-carboxylation of peptidyl-glutamic acid; catalyzed by the vitamin K dependent gamma-glutamyl carboxylase.
Identifier: GO:0017187
Parent terms: is a peptidyl-glutamic acid modification; is a protein carboxylation
